Organism: Danio rerio
Source: FishEnrichr library Phenotype GeneRIF
Set type: genes linked to the term through PubMed papers that mention both

Genes (14):
snai1a, cyp26a1, msgn1, bmp2b, snai1b, ncln, her1, tbx16, wnt8a, tbx6, fzd9b, fzd2, nomo, calcr

Gene list: anterior axial hypoblast
